# LINC01426 (long independently transcribed non-coding RNA 1426)

Organism: Homo sapiens
Source: LncTarD

Targets, other relation (1):
- RUNX1 (RUNX family transcription factor 1): Esophagus squamous cell carcinoma, alternative splicing, cancer progression(+);prognosis; PMID 25486427
